# Consumptive Coagulopathy

Organism: Homo sapiens
Source: Harmonizome dataset DisGeNET Gene-Disease Associations
Set type: disease
Association: gene-disease associations curated from genetic association studies
Measurement: genetic association by data aggregation from genome-wide association and other genetic association studies

Genes (9):
- COX8A (cytochrome c oxidase subunit 8A)
- F2 (coagulation factor II, thrombin)
- F10 (coagulation factor X)
- F3 (coagulation factor III, tissue factor)
- ANXA5 (annexin A5)
- BTBD8 (BTB domain containing 8)
- IL4I1 (interleukin 4 induced 1)
- CRP (C-reactive protein)
- PROC (protein C, inactivator of coagulation factors Va and VIIIa)

Link: https://www.disgenet.org/browser/0/1/0/C4321305
